Organism: Drosophila melanogaster
Source: Gene Ontology annotations
Aspect: biological process
Evidence codes: IDA direct assay; IMP mutant phenotype; NAS non-traceable author statement

Genes annotated directly (7):
- eag (ether a go-go): involved in, NAS PMID:11715043
- rsh (radish): involved in, IMP PMID:11919704
- Shab (Shaker cognate b): involved in, IMP PMID:17984087
- AstC (Allatostatin C): involved in, IDA PMID:11897399
- pain (painless): involved in, IMP PMID:20824071
- how (held out wings): involved in, IMP PMID:9169854
- for (foraging): involved in, IMP PMID:11919704

Further genes annotated to more specific terms (22):
Acer cac CCAP Clk Crz Ctr1A cyc fh Fkbp12 FMRFa KCNQ Ms Nos Ork1 Proc Psn SclA SclB Sox102F tim Trhn up

GO term: regulation of heart contraction
Any process that modulates the frequency, rate or extent of heart contraction. Heart contraction is the process in which the heart decreases in volume in a characteristic way to propel blood through the body.
Identifier: GO:0008016
Synonyms: regulation of cardiac contraction
Parent terms: is a regulation of blood circulation
Regulates: regulates heart contraction
Child terms with annotated genes: regulation of heart rate (16); negative regulation of heart contraction (3); positive regulation of heart contraction (6); regulation of cardiac muscle contraction (4)
